Organism: Homo sapiens
Source: Harmonizome dataset TISSUES Text-mining Tissue Protein Expression Evidence Scores
Set type: tissue
Association: protein-tissue associations from automated text-mining of biomedical literature
Measurement: association by text-mining

Genes (19):
DUSP12, DUSP8, FABP9, AGO1, DDB1, HYLS1, ACSL1, SLC30A1, LAX1, CRY1, CALCR, MGAM, LPO, TPR, PRKN, RNASEH2A, GAPDH, GUSB, NR3C1

Gene set: apical hook
Hook-like structure which develops at the apical part of the hypocotyl in dark-grown seedlings in dicots. (BRENDA Tissue and Enzyme Source Ontology, BTO_0004047)
